lipid ubiquitination
Homo sapiens, Gene Ontology annotations

The process in which one or more ubiquitin groups are added to a lipid.

Identifier: GO:0120323
Parent terms: is a lipid modification by small protein conjugation
Aspect: biological process
Evidence codes: IDA direct assay; IEA electronic annotation

Genes annotated directly (1):
- RNF213 (ring finger protein 213): involved in, IDA PMID:34012115; IEA
